# GO0006898 receptor mediated endocytosis

Organism: Rattus norvegicus
Source: miEAA, miRWalk GO mature

microRNAs (1):
rno-miR-140-3p
